# mesenchymal stem cell proliferation

Organism: Mus musculus
Source: Gene Ontology annotations
Aspect: biological process
Evidence codes: IDA direct assay; IEA electronic annotation; IMP mutant phenotype

The multiplication or reproduction of mesenchymal stem cells, resulting in the expansion of a stem cell population. A mesenchymal stem cell, or MSC, is a cell that retains the ability to divide and proliferate throughout life to provide progenitor cells that can differentiate into specialized mesenchymal cells.

Genes annotated directly (4):
- Abcg2 (ATP binding cassette subfamily G member 2 (Junior blood group)): acts upstream of or within, IDA PMID:25122876
- Ndufs6 (NADH:ubiquinone oxidoreductase core subunit S6): acts upstream of or within, IDA PMID:33323934; IMP PMID:33323934
- Six2 (sine oculis-related homeobox 2): involved in, IMP PMID:21350016
- Scrg1 (scrapie responsive gene 1): involved in, IEA

Identifier: GO:0097168
Synonyms: MSC proliferation
Parent terms: is a stem cell proliferation
